DYRK1A (dual specificity tyrosine phosphorylation regulated kinase 1A)
Homo sapiens, KEA3, ARCHS4.coexp library

Content: genes co-expressed with the kinase across public RNA-seq samples

Co-expressed genes (300):
ABCG1, AFF1, AGFG1, AGPAT3, APC, APP, ARFGEF1, ATG2B, ATM, ATP11B, ATP5MFP1, ATP8A1, ATXN1L, BACE2, BACH1, BCRP6, BEND6, BIRC6, BLTP1, BRWD1, BTF3P6, C2CD2, CAB39, CBL, CBR3,
CCDC117, CCDC88C, CDK12, CDKN1B, CEP192, CHD8, CHODL, CLDN14, CLDN8, CMTR1, CNOT1, CREBBP, CXADRP2, CYCSP41, DDX17, DDX6, DENND11, DICER1, DIP2A, DMXL1, DMXL2, DNAJC28, DOCK11, DOCK2, DOCK8,
DONSON, DOP1B, DPRXP5, DSCR4, DSCR8, DSTNP1, ECPAS, EIF4B, ELK4, EP300, EPB41, ERBIN, ERLEC1P1, ESYT2, ETS2, EVA1C, FAM53B, FBXW11P1, FDX1P2, FTCD, GABPA, GAPDHP16, GNA13, GOLGA8DP, GPBP1L1,
HECTD1, HECTD4, HERC1, HIPK1, HIPK3, HIVEP2, HLCS, HMGN1P2, HNRNPU, HSF2BP, HUNK, HUWE1, IFNAR1, IFNAR2, IGF2R, IGSF5, ITSN1, JAM2, KAT6A, KCNE2, KCNJ15, KDM3B, KDM5C, KDM7A, KLF13,
KMT2C, KMT2D, KPNA4, KRTAP13-1, KRTAP13-5P, KRTAP13-6P, KRTAP19-11P, KRTAP19-6, KRTAP19-7, KRTAP19-8, KRTAP20-1, KRTAP20-2, KRTAP20-3, KRTAP20-4, KRTAP21-1, KRTAP21-2, KRTAP21-3, KRTAP22-1, KRTAP22-2, KRTAP25-1, KRTAP27-1, KRTAP6-1, KRTAP6-2, KRTAP6-3, KRTAP7-1,
KRTAP8-2P, LCA5L, LIPI, LLPHP2, LNPEP, LOC102723475, LRBA, LTN1, MACF1, MAP3K1, MAP3K2, MAPK14, MAPK6P2, MARF1, MBNL1, MCL1, MCM3AP, MDN1, MED13, MED13L, METTL21AP1, MORC3, MRPL51P2, MSANTD2P1, MSL2,
MTCYBP21, MTMR3, MTND5P1, MTND6P21, MTOR, MYCBP2, NCAM2, NIN, NLK, NR2C2, NRIP1, NSD1, NUFIP2, NUP153, OSBPL8, PANK3, PAXBP1, PBX2, PCBP2P1, PCBP3, PCF11, PCNT, PCNX1, PDE7A, PDE9A,
PDXK, PHF3, PICALM, PIK3CA, PKNOX1, PLCG2, POFUT2, POLR2CP1, POM121L10P, PPP1R15B, PPP1R2P2, PPP1R2P4, PPP3R1, PPP4R3A, PPTC7, PTAR1, PTBP3, PURB, PVALEF, PWP2, RANBP2, RBM11, RBPMSLP, RIC1, RIMKLBP1,
RNF169, RNF6P1, RNGTTP1, RPL12P9, RPL18AP2, RPL37P4, RPS20P1, RPS26P5, RRP1B, SCAF4, SCAF8, SCYL2, SETD4, SETX, SF3B1, SFPQ, SH3BGR, SIM2, SLC12A6, SLC25A15P4, SLC25A15P5, SLC37A1, SLC5A3, SLC6A6P1, SLK,
SMARCA2, SMCHD1, SMCR8, SMG1, SMG1P1, SMG1P3, SMIM11, SNX18P8, SNX19, SNX19P1, SNX19P3, SNX33P1, SON, SOS2, SP1, SPATA20P1, SPG11, SRRM2, SSH2, SSR4P1, STRN, SYNJ1, TAF1, TAOK1, TCF20,
TCP10L, TCP10L2, TCP10L3, TEKT4, TET3, THUMPD1P1, TIAM1, TIMM9P2, TMEM97P1, TMPO, TPT1, TPTE, TPTE2, TRANK1, TRAPPC10, TRIP12, TRRAP, TSPEAR, TUBAP1, UBR3, UBR4, UBR5, UHMK1, UMODL1, URB1,
USF1P1, USP16, USP24, USP25, USP34, USP7, UTRN, VDAC2P1, VPS13A, VPS13C, VPS13D, WASH5P, WDFY3, WDR26, WDR4, WDR82, WNK1, YBEY, ZBTB21, ZBTB34, ZBTB44, ZC3H11A, ZDHHC20, ZNF299P, ZNF609
